Organism: Drosophila melanogaster
Source: Gene Ontology annotations
Aspect: biological process
Evidence codes: IBA biological aspect of ancestor; IEA electronic annotation; ISS sequence or structural similarity; TAS traceable author statement

Genes annotated directly (2):
- LeuRS: involved in, TAS PMID:26761199; IEA; IBA
- LeuRS-m: involved in, TAS PMID:26761199; IEA; ISS; IBA

GO term: leucyl-tRNA aminoacylation
The process of coupling leucine to leucyl-tRNA, catalyzed by leucyl-tRNA synthetase. The leucyl-tRNA synthetase is a class-I synthetase. The activated amino acid is transferred to the 2'-OH group of a leucine-accetping tRNA. The 2'-O-aminoacyl-tRNA will ultimately migrate to the 3' position via transesterification.
Identifier: GO:0006429
Parent terms: is a tRNA aminoacylation for protein translation
